Organism: Danio rerio
Source: Alliance of Genome Resources disease annotations
Evidence codes: IEA electronic annotation; TAS traceable author statement

Associated genes (29):
- znf366 (zinc finger protein 366): implicated via orthology, IEA based on Zfp366 (Mmu)
- vegfab (vascular endothelial growth factor Ab): implicated via orthology, IEA based on Vegfa (Mmu)
- arvcfa (ARVCF delta catenin family member a): implicated via orthology, IEA based on ARVCF (Hsa)
- arvcfb (ARVCF delta catenin family member b): implicated via orthology, IEA based on ARVCF (Hsa)
- plxnd1 (plexin D1): implicated via orthology, IEA based on Plxnd1 (Mmu)
- tgfbr2b (transforming growth factor beta receptor 2b): implicated via orthology, IEA based on Tgfbr2 (Mmu)
- tbx1 (T-box transcription factor 1): implicated via orthology, IEA based on TBX1 (Hsa), Tbx1 (Mmu) | implicated, TAS (tm208) PMID:12952905
- tgfbr2a (transforming growth factor beta receptor 2a): implicated via orthology, IEA based on Tgfbr2 (Mmu)
- fgf8a (fibroblast growth factor 8a): implicated via orthology, IEA based on Fgf8 (Mmu)
- aldh1a2 (aldehyde dehydrogenase 1 family, member A2): implicated via orthology, IEA based on Aldh1a2 (Mmu)
- chrd (chordin): implicated via orthology, IEA based on Chrd (Mmu)
- crkl (CRK like proto-oncogene, adaptor protein): implicated via orthology, IEA based on Crkl (Mmu)
- dvl1b (dishevelled segment polarity protein 1b): implicated via orthology, IEA based on DVL1 (Hsa), DVL1P1 (Hsa)
- kat6a (lysine acetyltransferase 6A): implicated via orthology, IEA based on Kat6a (Mmu)
- slc25a1a (solute carrier family 25 member 1a): implicated via orthology, IEA based on sea (Dme)
- dicer1 (dicer 1, ribonuclease III): implicated via orthology, IEA based on Dicer1 (Mmu)
- mrpl15 (mitochondrial ribosomal protein L15): implicated via orthology, IEA based on mRpL15 (Dme)
- ess2 (ess-2 spliceosome associated protein): implicated via orthology, IEA based on ess-2 (Cel)
- ndst1b (N-deacetylase/N-sulfotransferase (heparan glucosaminyl) 1b): implicated via orthology, IEA based on Ndst1 (Mmu)
- hoxa3a (homeobox A3a): implicated via orthology, IEA based on Hoxa3 (Mmu)
- foxn1 (forkhead box N1): implicated via orthology, IEA based on Foxn1 (Mmu)
- fgf8b (fibroblast growth factor 8b): implicated via orthology, IEA based on Fgf8 (Mmu)
- dvl1a (dishevelled segment polarity protein 1a): implicated via orthology, IEA based on DVL1 (Hsa), DVL1P1 (Hsa)
- slc25a1b (slc25a1 solute carrier family 25 member 1b): implicated via orthology, IEA based on sea (Dme)
- ndst1a (N-deacetylase/N-sulfotransferase (heparan glucosaminyl) 1a): implicated via orthology, IEA based on Ndst1 (Mmu)
- mrpl40 (mitochondrial ribosomal protein L40): implicated via orthology, IEA based on mRpL40 (Dme)
- ufd1l (ubiquitin recognition factor in ER associated degradation 1): implicated via orthology, IEA based on UFD1 (Hsa)
- dock1 (dedicator of cytokinesis 1): implicated via orthology, IEA based on Dock1 (Mmu)
- vegfaa (vascular endothelial growth factor Aa): implicated via orthology, IEA based on Vegfa (Mmu)

Disease: DiGeorge syndrome
A syndrome that has material basis in a large deletion of the chromosome 22q11.2 region which includes the DGS gene needed for development of the thymus and related glands with subsequent lack of T-cell production.
Identifier: DOID:11198
Synonyms: 22q11.2 deletion syndrome; 22q11.2DS; autosomal dominant Opitz G Bbb syndrome; chromosome 22q11.2 deletion syndrome; DGS; DiGeorge's syndrome
Parent terms: is a autosomal dominant disease; is a 22q11 Deletion Syndrome
